GO term: epoxide hydrolase activity
Species: Schizosaccharomyces pombe
Database: Gene Ontology annotations
Description: Catalysis of the reaction: an epoxide + H2O = an ethanediol.
Identifier: GO:0004301
Parent terms: is a ether hydrolase activity
Aspect: molecular function
Evidence codes: IBA biological aspect of ancestor; IEA electronic annotation; ISS sequence or structural similarity

Genes annotated directly (1):
- lap2 (aminopeptidase Lap2): enables, IEA; ISS; IBA
